Organism: Homo sapiens
Source: KEA3, STRING library
Content: functional partners from STRING

Associated proteins (1955):
A1BG-AS1, AAK1, ABCC8, ABTB1, ACAN, ACE, ACHE, ACP2, ACP3, ACTB, ACTL6A, ACTL6B, ADAM17, ADCY5, ADCY8, ADCYAP1, ADCYAP1R1, ADGRB3, ADORA1, ADORA2A, ADORA3, ADRB2, AFDN, AGT, AGTR1,
AHSA1, AIFM1, AKAP6, AKR1B1, AKT1, AKT2, AKT3, ALB, ALG14, ALK, ALOX5, ALPL, AMER2, AMPH, ANK1, ANK2, ANK3, ANKAR, ANKDD1A, ANKDD1B, ANKEF1, ANKFY1, ANKHD1, ANKLE1, ANKMY2,
ANKRA2, ANKRD1, ANKRD10, ANKRD16, ANKRD17, ANKRD18A, ANKRD18B, ANKRD2, ANKRD20A1, ANKRD20A2P, ANKRD20A3P, ANKRD20A4P, ANKRD22, ANKRD23, ANKRD24, ANKRD26, ANKRD27, ANKRD28, ANKRD29, ANKRD30A, ANKRD30B, ANKRD30BL, ANKRD35, ANKRD36, ANKRD36B,
ANKRD36C, ANKRD37, ANKRD39, ANKRD42, ANKRD44, ANKRD46, ANKRD49, ANKRD50, ANKRD52, ANKRD53, ANKRD54, ANKRD55, ANKRD6, ANKRD60, ANKRD61, ANKRD62, ANKRD63, ANKRD65, ANKRD66, ANKRD7, ANKRD9, ANKS1A, ANKS1B, ANKS3, ANKS4B,
ANKS6, ANO3, ANXA5, AP3B2, APAF1, APBA1, APBB1, APBB2, APC2, APLP1, APOD, APOE, APP, APPBP2, AQP4, AQP5, AR, ARAF, ARF6, ARHGAP24, ARL14, ARL15, ARL8A, ARL8B, ARNT2,
ARPP21, ARR3, ARRB1, ARRB2, ASB1, ASB10, ASB11, ASB12, ASB13, ASB14, ASB15, ASB16, ASB18, ASB2, ASB3, ASB4, ASB5, ASB6, ASB7, ASB8, ASB9, ASIC2, ASTN1, ASXL3, ASZ1,
ATCAY, ATF2, ATF3, ATF4, ATF6, ATF7, ATG12, ATG5, ATG7, ATG9A, ATM, ATP10D, ATP1A2, ATP1A3, ATP1B2, ATP2B2, ATP2B3, ATP6V1C1, ATP6V1C2, ATP6V1D, ATP6V1G2, ATXN2, AURKA, AURKB, AURKC,
AVPR1A, AVPR2, AXIN1, AXIN2, B3GAT1, B9D1, BAALC, BACE1, BAD, BARD1, BATF, BATF2, BATF3, BAX, BBC3, BCAR1, BCL10, BCL2, BCL2L1, BCL2L11, BCL2L2, BCL3, BDNF, BECN1, BID,
BIRC2, BIRC3, BIRC5, BIRC7, BIRC8, BLK, BMF, BMP2, BMP4, BMP7, BMPER, BNIP3, BOK, BPTF, BRAF, BRI3BP, BRINP1, BRINP2, BRINP3, BRSK1, BRSK2, BSN, BTF3L4, BTK, BUB1,
BUB1B, BUB1B-PAK6, C11orf52, C1QBP, CA10, CACNA1A, CACNA1B, CACNA1C, CACNA1E, CACNA2D1, CACNB1, CACNB2, CACNB3, CACNB4, CACNG3, CACNG5, CACNG7, CACNG8, CADM2, CADM3, CADPS, CADPS2, CALM1, CALM2, CALM3,
CALML6, CALY, CAMK1, CAMK1D, CAMK1G, CAMK2A, CAMK2B, CAMK2D, CAMK2G, CAMK4, CAPN1, CAPN11, CAPN2, CAPN3, CAPN5, CAPN6, CAPN7, CAPN8, CAPN9, CARD16, CARD17P, CARM1, CARTPT, CASKIN1, CASKIN2,
CASP1, CASP2, CASP3, CASP7, CASP8, CASP9, CAT, CBLN4, CBY1, CCDC144A, CCK, CCKBR, CCL2, CCL5, CCL7, CCN2, CCNB1, CCND1, CCND2, CCR8, CCT6B, CD28, CD2AP, CD40, CD40LG,
CD44, CD80, CD86, CDC14A, CDC14B, CDC20, CDC25C, CDC42, CDC50B, CDH10, CDH18, CDH2, CDH20, CDH22, CDH23, CDK1, CDK14, CDK15, CDK16, CDK17, CDK18, CDK2, CDK4, CDK5, CDK5R1,
CDK5R2, CDK6, CDK7, CDKL1, CDKL2, CDKL4, CDKL5, CDKN1A, CDKN1B, CDKN2A, CDKN2B, CDKN2C, CDKN2D, CDKN3, CDR1, CEBPG, CELF3, CELF4, CELF5, CEND1, CEP170, CERS2, CERS4, CERS5, CERS6,
CES4A, CES5A, CHD5, CHEK1, CHEK2, CHGA, CHGB, CHL1, CHN1, CHRM1, CHRNA4, CHRNB2, CHUK, CIB4, CIITA, CISH, CKS1B, CLEC2L, CLIP1, CLIP3, CLN3, CLSTN1, CLSTN2, CLU, CLVS2,
CNIH2, CNOT6L, CNR1, CNTF, CNTFR, CNTN1, CNTN2, CNTN3, CNTN4, CNTN5, CNTN6, CNTNAP4, COL28A1, CPE, CPLANE2, CPLX1, CPLX2, CPNE4, CPNE6, CPT2, CRB1, CRB2, CREB1, CREB5, CREBBP,
CRHR1, CRK, CRKL, CRMP1, CRP, CRYAB, CS, CSAD, CSF1, CSF1R, CSF2, CSF3, CSK, CSNK1A1L, CSNK1D, CSNK1E, CSNK1G3, CSNK2A2, CSRNP1, CSRNP2, CSRNP3, CTNNA2, CTNNA3, CTNNB1, CTNND2,
CTSB, CTTNBP2, CTXN2, CTXN3, CX3CL1, CXCL1, CXCL10, CXCL12, CXCL8, CXCR2, CXCR4, CYBA, CYBB, CYCS, CYLD, CYP2E1, CYP4X1, DAAM1, DAAM2, DAPK2, DAPK3, DAXX, DCAF6, DCLK1, DCLK2,
DCX, DDC, DDI1, DDIT3, DDX3X, DDX4, DDX49, DDX5, DDX6, DECR1, DENR, DGKB, DGKI, DHH, DHX32, DIABLO, DIO2, DIRAS1, DIRAS2, DKK1, DLG1, DLG2, DLG3, DLG4, DLGAP1,
DLGAP2, DMD, DMRTA1, DNAJC6, DNER, DNM1, DNM3, DOCK3, DOCK4, DOK5, DOK6, DOP1B, DPP6, DPYSL2, DRD1, DRD2, DRD4, DRD5, DRP2, DSCAM, DSCAML1, DSCR8, DSP, DST, DUOX1,
DUOX2, DUSP1, DUSP10, DUSP12, DUSP13B, DUSP14, DUSP15, DUSP16, DUSP18, DUSP19, DUSP2, DUSP21, DUSP22, DUSP23, DUSP26, DUSP28, DUSP29, DUSP3, DUSP4, DUSP5, DUSP6, DUSP7, DUSP8, DUSP9, DUT,
DVL1, DVL2, DVL3, DYNC1I1, EDA, EDN1, EDNRB, EEF1A1, EEF1A2, EGF, EGFR, EGR1, EHF, EIF2AK3, EIF2S1, EIF3L, EIF4EBP1, EIF4EBP2, ELAPOR1, ELAPOR2, ELAVL2, ELAVL3, ELAVL4, ELF1, ELF2,
ELF3, ELF4, ELF5, ELK1, EMP2, ENDOG, EP300, EPB41, EPB41L3, EPHA4, EPHA5, EPHA7, EPHB1, EPM2A, EPO, ERBB2, ERBB3, ERBB4, ERBIN, ERC2, ERN1, ESPN, ESPNL, ESR1, ESR2,
ETV4, ETV6, ETV7, EXOSC6, EZR, F13A1, FADD, FAF1, FAIM2, FAM107A, FAM131B, FAM135B, FAM13A, FAM13C, FAM163B, FAM181A, FAM181B, FANK1, FAS, FASLG, FAT3, FBN1, FBN2, FBN3, FBXL3,
FBXO16, FBXW2, FBXW7, FEM1A, FEM1B, FEM1C, FEZ1, FGF1, FGF11, FGF12, FGF13, FGF14, FGF17, FGF19, FGF2, FGF21, FGF22, FGF3, FGF4, FGF5, FGF6, FGF8, FGFR1, FGFR2, FGFR3,
FGR, FHIP2A, FHL5, FIG4, FILIP1L, FLNA, FLT1, FLT4, FMN2, FN1, FNDC3A, FOCAD, FOS, FOSB, FOSL1, FOSL2, FOXA1, FOXA2, FOXG1, FOXM1, FOXO1, FOXO3, FOXO4, FOXO6, FOXP3,
FRK, FRMPD2, FRMPD4, FRRS1L, FRZB, FSTL5, FXYD6, FYN, FZD1, FZD10, FZD2, FZD3, FZD4, FZD5, FZD6, FZD7, FZD8, FZD9, FZR1, GABBR2, GABPB1, GABPB2, GABRA1, GABRA4, GABRA6,
GABRB2, GABRD, GABRG1, GABRG2, GAD1, GAD2, GADD45A, GADD45B, GADL1, GAK, GALK2, GALNT17, GAP43, GAPDH, GAPDHS, GAPVD1, GARS1, GAS2L1, GBA2, GCH1, GDAP1, GDAP1L1, GDNF, GEN1, GFAP,
GGT1, GGT2P, GGTLC3, GJA1, GJA3, GLRA1, GLRB, GNAI1, GNAI2, GNAI3, GNAO1, GNAS, GNB1, GNB2, GNB3, GNB4, GNB5, GNG10, GNG11, GNG12, GNG13, GNG2, GNG3, GNG4, GNG5,
GNG7, GNG8, GNGT1, GNGT2, GPM6A, GPM6B, GPR146, GPR158, GPR37L1, GPR6, GPRASP3, GPX1, GPX4, GPX5, GPX7, GPX8, GRB10, GRB14, GRB2, GRIA1, GRIA2, GRIA3, GRIA4, GRID1, GRID2,
GRIK1, GRIK2, GRIK3, GRIK4, GRIK5, GRIN1, GRIN2A, GRIN2B, GRIN2C, GRIN2D, GRIN3A, GRIPAP1, GRK2, GRK6, GRM1, GRM3, GRM5, GSK3A, GSK3B, GSTA1, GSTA2, GSTA3, GSTA4, GSTA5, GSTM1,
GSTM2, GSTM3, GSTM4, GSTM5, GSTP1, GUCY1A2, GUK1, GYS1, GYS2, H2AZ1, H2AZ2, H2BC1, HACE1, HAPLN2, HAX1, HCAR1, HCK, HDAC1, HDAC10, HDAC9, HDC, HEPN1, HGF, HHATL, HINFP,
HMGB1, HMGCLL1, HMOX1, HNF4A, HNRNPD, HNRNPK, HPCA, HPCAL4, HPGDS, HPS3, HRAS, HRH3, HRK, HS3ST1, HSD17B1, HSD17B13, HSP90AA1, HSP90AB1, HSP90B1, HSPA1A, HSPA1L, HSPA2, HSPA4, HSPA5, HSPA6,
HSPA8, HSPB1, HSPB2, HSPB3, HSPB8, HTR1A, HTR1E, HTR2A, HTR5A, HTRA4, HTT, ICAM1, IFNA17, IFNA2, IFNA21, IFNB1, IFNG, IFNGR2, IGF1, IGF1R, IGLON5, IGSF21, IGSF3, IHH, IKBKB,
IKBKG, IL10, IL13, IL17A, IL18, IL1B, IL2, IL21, IL33, IL36A, IL36B, IL36G, IL36RN, IL37, IL38, IL4, IL5, IL6, ILK, IMPA1, IMPDH2, INA, INPP5F, INS, INSR,
INSRR, INVS, IP6K3, IPMK, IQSEC3, IRAK1, IRAK4, IRF1, IRF3, IRF5, IRF6, IRF7, IRF8, IRS1, IRS2, IRS4, ITCH, ITGAM, ITGB1, ITIH1, ITIH3, ITPKA, ITPKB, ITPKC, ITPR1,
ITPR2, ITPR3, JAG1, JAG2, JAK1, JAK2, JAK3, JDP2, JKAMP, JPH3, JPH4, JUN, JUNB, JUND, JUP, KALRN, KANK1, KANK2, KANK3, KANK4, KAZN, KCNA1, KCNA2, KCNA4, KCNC1,
KCNC2, KCND2, KCND3, KCNG4, KCNH1, KCNH8, KCNIP1, KCNJ10, KCNJ11, KCNJ4, KCNJ9, KCNK1, KCNMA1, KCNQ2, KCNQ3, KCNS2, KCNT1, KCTD16, KDR, KEAP1, KIDINS220, KIF1A, KIF1B, KIF24, KIF26A,
KIF2A, KIF2B, KIF2C, KIF3A, KIF5A, KIF5B, KIF5C, KIRREL3, KLC1, KLC2, KLC3, KLC4, KLF11, KLHL1, KNDC1, KRAS, KRT222, KSR1, KSR2, LAMA1, LAMB3, LCK, LCP1, LDHA, LDLR,
LEF1, LEO1, LEP, LEPR, LGALS4, LGI1, LGI2, LGI3, LHFPL3, LIN7C, LINGO1, LINS1, LLGL1, LLGL2, LMO3, LMTK3, LNX1, LONRF2, LRFN2, LRFN5, LRIT1, LRIT3, LRP1, LRP1B, LRP2,
LRP2BP, LRP4, LRP5, LRP5L, LRP6, LRP8, LRPAP1, LRRC1, LRRC3B, LRRC4, LRRC4B, LRRC4C, LRRC55, LRRC7, LRRK2, LRRTM1, LRRTM2, LRRTM3, LRRTM4, LRTM2, LSAMP, LY6H, LY96, LYN, LYSET,
MAB21L1, MACF1, MADD, MAG, MAGED1, MAGEE2, MAGI2, MAOB, MAP10, MAP1A, MAP1B, MAP1LC3A, MAP2, MAP2K1, MAP2K2, MAP2K3, MAP2K4, MAP2K5, MAP2K6, MAP2K7, MAP3K1, MAP3K10, MAP3K11, MAP3K12, MAP3K13,
MAP3K14, MAP3K15, MAP3K19, MAP3K2, MAP3K21, MAP3K3, MAP3K4, MAP3K5, MAP3K7, MAP3K8, MAP3K9, MAP4, MAP4K1, MAP4K2, MAP4K3, MAP4K4, MAP4K5, MAP6, MAP7D2, MAP9, MAPK1, MAPK11, MAPK12, MAPK13, MAPK14,
MAPK15, MAPK1IP1L, MAPK3, MAPK4, MAPK6, MAPK7, MAPK8, MAPK8IP1, MAPK8IP2, MAPK8IP3, MAPK9, MAPKAPK2, MAPKAPK3, MAPKAPK5, MAPKBP1, MAPT, MAST1, MATK, MATN2, MATN3, MATN4, MBP, MCL1, MDK, MDM2,
MECOM, MED1, MEF2A, MEGF10, MEGF11, MFAP4, MFN2, MIB1, MIB2, MICAL3, MINK1, MKI67, MKKS, MKNK2, MLLT11, MMD2, MMGT1, MMP1, MMP11, MMP13, MMP14, MMP15, MMP16, MMP17, MMP2,
MMP20, MMP24, MMP25, MMP27, MMP3, MMP9, MNMIP1, MOBP, MOS, MPHOSPH8, MPO, MPPED1, MS4A5, MSN, MT3, MTCH2, MTG1, MTOR, MTPN, MUSK, MYBPC1, MYC, MYCBP2, MYD88, MYH2,
MYLK4, MYO3A, MYO3B, MYRIP, MYT1L, NACAD, NAF1, NBEA, NBPF3, NCAM1, NCAM2, NCAN, NCF1, NCOA3, NDP, NDRG4, NDUFA1, NDUFS1, NDUFS5, NEFH, NEFL, NEFM, NEGR1, NEK3, NEK6,
NEK7, NELL1, NELL2, NES, NEUROD2, NEUROD6, NF1, NFASC, NFAT5, NFATC1, NFATC2, NFATC3, NFATC4, NFE2, NFE2L1, NFKB1, NFKB2, NFKBIA, NFKBIB, NFKBID, NFKBIE, NFKBIZ, NFYA, NFYB, NFYC,
NGB, NGF, NGFR, NIM1K, NKAIN2, NKPD1, NLGN1, NLGN2, NLGN3, NLGN4X, NLK, NLRP3, NMNAT1, NMNAT2, NMNAT3, NMRK1, NMRK2, NOD1, NOD2, NOL4, NOS1, NOS1AP, NOS2, NOS3, NOTCH1,
NOTCH2, NOTCH2NLA, NOTCH3, NOTUM, NOVA1, NOVA2, NOX1, NOX4, NPDC1, NPHP3, NPY, NPY2R, NPY5R, NQO1, NR1H2, NR3C1, NRARP, NRAS, NRCAM, NRG3, NRG4, NRK, NRXN1, NRXN2, NRXN3,
NSF, NTF3, NTF4, NTM, NTRK1, NTRK2, NTRK3, NTSR2, NUAK1, NUAK2, NUDT12, NUDT14, NUDT9, NWD2, NXPH1, OCLN, OLFM1, OLFM3, OMG, OPALIN, OPCML, OPN4, OPRK1, OPRL1, OPRM1,
OR4D6, OTOG, OTOGL, OXSR1, PABPC1, PABPC1L2B, PABPC3, PAK1, PAK2, PAK3, PAK4, PAK5, PARK7, PAX6, PBK, PBRM1, PCDH10, PCDH17, PCDH19, PCDH8, PCDH9, PCDHGC4, PCDHGC5, PCK1, PCLO,
PCP4, PCSK1, PCSK2, PCYT1A, PCYT1B, PDE10A, PDE1A, PDE5A, PDGFRB, PDIK1L, PDPK1, PDZD4, PDZRN3, PDZRN4, PECAM1, PGR, PHACTR3, PHACTR4, PHB2, PHIP, PHKG1, PHKG2, PHYHIP, PHYHIPL, PIDD1,
PIK3C3, PIK3CA, PIK3CB, PIK3CG, PIK3R1, PIK3R3, PIK3R5, PIM1, PIM2, PIM3, PIRT, PITPNM1, PITX1, PKDREJ, PKIA, PKMYT1, PKN1, PKN2, PKN3, PLA2G4A, PLA2G4B, PLA2G4D, PLA2G4E, PLA2G4F, PLCB1,
PLCB3, PLCB4, PLCG2, PLCXD3, PLD1, PLD2, PLEC, PLEK, PLEKHG1, PLEKHG3, PLG, PLOD1, PLP1, PLS3, PMAIP1, PMP2, PNCK, PNMA8A, PNMA8B, PNPLA3, PNPO, POTEE, POTEF, POTEI, POTEJ,
POU3F3, PPARA, PPARG, PPFIA2, PPM1L, PPP1CA, PPP1CB, PPP1CC, PPP1R12A, PPP1R12B, PPP1R12C, PPP1R14A, PPP1R15A, PPP1R16A, PPP1R16B, PPP1R1A, PPP1R1B, PPP1R27, PPP1R3D, PPP2CA, PPP2CB, PPP2R2B, PPP2R2C, PPP3CA, PPP3R1,
PPP4C, PPP5C, PREX2, PRICKLE1, PRICKLE2, PRICKLE3, PRKAA1, PRKAA2, PRKAB1, PRKACA, PRKACB, PRKACG, PRKCA, PRKCB, PRKCD, PRKCE, PRKCG, PRKCH, PRKCI, PRKCQ, PRKCZ, PRKN, PRKX, PRR18, PRRT2,
PSD, PSD2, PSD3, PSEN1, PSKH1, PSKH2, PSMB5, PSMC1, PSMC4, PSMC6, PSMD10, PSMD4, PTEN, PTGDS, PTGS2, PTK2, PTK2B, PTN, PTPDC1, PTPN1, PTPN11, PTPN13, PTPN14, PTPN3, PTPN5,
PTPN7, PTPRC, PTPRD, PTPRF, PTPRG, PTPRN, PTPRR, PTPRS, PTPRT, PTPRZ1, PTS, PXN, RAB11A, RAB11B, RAB25, RAB3A, RAB3C, RAB41, RAB6A, RAB6B, RAB6C, RABEP2, RABGEF1, RABL2A, RABL2B,
RAC1, RAC2, RAC3, RAF1, RAI14, RALA, RALB, RALGDS, RALYL, RANBP3L, RAP1A, RAP1B, RAP2B, RAPGEF1, RAPGEF3, RAPGEF4, RASGRF1, RB1, RBFOX1, RBFOX2, RBFOX3, RBL1, RBL2, RBM34, RBM6,
RBPJ, RCAN2, RDX, REL, RELA, RELB, RELN, REM1, REN, RET, RETN, RFXANK, RFXAP, RGS11, RGS4, RGS6, RGS7, RGS7BP, RGS8, RHEB, RHO, RHOA, RHOB, RHOBTB1, RHOBTB2,
RHOC, RHOD, RHOQ, RHOU, RIGI, RIMBP2, RIMS1, RIPK2, RIPK3, RIPK4, RIT2, RNASEL, RND2, RND3, RNF112, RNF151, RNF41, ROCK1, ROCK2, ROR2, RORA, RPH3A, RPS6KA1, RPS6KA2, RPS6KB1,
RPS6KB2, RRAS2, RREB1, RSU1, RTCA, RTN1, RTN4, RTN4R, RUNDC3A, RUNX2, RXRA, RXRG, RYK, RYR2, S100B, SACM1L, SAG, SAMM50, SARM1, SBK1, SCD5, SCG2, SCG3, SCG5, SCN1A,
SCN2A, SCN2B, SCN3A, SCN3B, SCN8A, SCRIB, SCRT1, SELE, SEPSECS, SEPTIN3, SEPTIN4, SERPINE1, SERPINI1, SEZ6L, SFRP1, SGK1, SGK2, SGK3, SGPL1, SH3BP5, SH3GL2, SH3KBP1, SH3RF1, SH3RF3, SHANK1,
SHANK2, SHC1, SHC2, SHC3, SHH, SHISA6, SHISA7, SIAH1, SIAH2, SIAH3, SIN3A, SIN3B, SIRPB1, SIRT1, SIRT2, SIRT3, SIRT4, SIRT5, SIRT6, SIRT7, SKIDA1, SKP1, SLC12A5, SLC17A6, SLC17A7,
SLC1A2, SLC22A17, SLC24A2, SLC25A18, SLC25A22, SLC26A8, SLC2A1, SLC2A14, SLC2A2, SLC2A3, SLC2A4, SLC2A5, SLC32A1, SLC35F3, SLC39A12, SLC4A10, SLC6A1, SLC6A17, SLC6A7, SLC8A2, SLCO1C1, SLF1, SLIT1, SLIT3, SLITRK1,
SLITRK2, SLITRK3, SMAD2, SMAD3, SMAD4, SMAD6, SMAD7, SMO, SMOX, SMTNL2, SNAI2, SNAP25, SNAP91, SNCA, SNCAIP, SNCB, SOCS1, SOCS3, SOCS5, SOCS6, SOD1, SOD2, SORCS3, SORT1, SOS1,
SOX1, SOX10, SOX2, SOX21, SOX30, SOX9, SP1, SPAG9, SPARCL1, SPHKAP, SPIRE1, SPIRE2, SPMIP3, SPOCK3, SPP1, SPTA1, SPTAN1, SPTBN4, SQSTM1, SRC, SREBF1, SRF, SRGAP2, SRGAP2B, SRGAP2C,
SRGAP3, SRRM1, SRRM4, SSH1, SSH2, SSH3, SSR1, SSR2, SST, ST8SIA3, STAT1, STAT2, STAT3, STAT4, STAT5A, STAT5B, STAT6, STIP1, STK11, STK16, STK17A, STK17B, STK24, STK25, STK26,
STK3, STK32A, STK32B, STK33, STK38, STK38L, STK39, STK4, STMN1, STMN2, STMN3, STMN4, STRN, STRN3, STRN4, STX12, STX17, STX1B, STX7, STXBP1, STXBP4, STXBP5L, STYX, STYXL1, STYXL2,
SUCLG1, SUCLG2, SUGT1, SULT4A1, SV2B, SVOP, SYBU, SYK, SYN1, SYN2, SYNE1, SYNPR, SYP, SYT1, SYT11, SYT13, SYT16, SYT2, SYT3, SYT4, SYT5, SYT7, SYT9, TAB1, TAB2,
TAB3, TAC1, TAGLN3, TANC1, TANC2, TCEAL2, TCEAL5, TCEAL6, TCEAL7, TCF7L2, TEC, TEX35, TGFB1I1, TGFBR1, TGFBR2, TGFBR3, TGM1, TGM4, TGM5, TGM6, TH, THRB, TIMP1, TIRAP, TJP1,
TLR1, TLR10, TLR2, TLR3, TLR4, TLR5, TLR6, TLR7, TLR9, TMEFF2, TMEM120B, TMEM127, TMEM130, TMEM132C, TMEM151B, TMEM163, TMEM178A, TMEM178B, TMEM179, TMEM196, TMEM235, TMEM237, TMEM52, TMEM59L, TMEM86B,
TNF, TNFRSF10A, TNFRSF1A, TNFSF11, TNIK, TNKS, TNKS2, TNR, TNS1, TNS2, TNS3, TNS4, TONSL, TP53, TP63, TP73, TPST1, TPTE, TPTE2, TRADD, TRAF1, TRAF2, TRAF3, TRAF4, TRAF5,
TRAF6, TRAF7, TRH, TRIB1, TRIL, TRIM2, TRIM9, TRPA1, TSC2, TSNARE1, TSPAN7, TSSK1B, TSSK2, TSSK3, TSSK4, TSSK6, TTBK1, TTC19, TTC9B, TTYH1, TUB, TXN, TXNIP, TYK2, UACA,
UBE2QL1, UBE4B, UCK1, UCK2, UCKL1, ULK1, ULK2, ULK3, UNC13A, UNC79, UNC80, USH1G, USH2A, USP53, USP54, VANGL1, VANGL2, VAV1, VAV3, VCAM1, VCPIP1, VEGFA, VLDLR, VPS4A, VPS4B,
VSNL1, VSTM2A, VSTM2B, VSTM2L, VWA1, VWC2L, VWCE, VWF, WASF3, WDFY2, WDR18, WDR62, WDR64, WEE1, WNT1, WNT2, WNT2B, WNT3, WNT3A, WNT4, WNT5A, WNT5B, WNT7A, WNT9A, WNT9B,
WSCD2, WWOX, XBP1, XDH, XIAP, YAP1, YBX1, YES1, YIF1A, YOD1, YWHAE, ZAP70, ZBED1, ZBED4, ZBED6, ZBTB7C, ZCCHC12, ZDHHC13, ZDHHC16, ZFTRAF1, ZHX2, ZIC1, ZIC4, ZMAT4, ZNF274,
ZNF536, ZNF585B, ZNF618, ZNF804B, ZYX

Kinase: MAPK10 (mitogen-activated protein kinase 10)
